Sorex saussurei: curated Gene Ontology annotations
Source: UniProt-GOA
Evidence codes: ISS sequence or structural similarity

mitochondrial inner membrane (cellular component, GO:0005743)
- MT-CYB (Cytochrome b): located in, ISS
